Relations of Homo sapiens ARHGAP5 in curated interaction databases, through Pathway Commons

ARHGAP5 interacts with ADRB2 (BioGRID) [PMID 24561123]; CCNF (BioGRID) [PMID 36114006]; CDC42 (BioGRID) [PMID 31871319]; CDH1 (BioGRID) [PMID 25468996]; CSDE1 (BioGRID) [PMID 36354136]; CTNNB1 (BioGRID) [PMID 34079125]; DOCK11 (BioGRID) [PMID 32203420]; DOCK3 (IntAct/BioGRID) [PMID 32203420]; DYNLRB1 (BioGRID) [PMID 28718761]; FAF1 (BioGRID) [PMID 35704671]; H1-1 (IntAct/BioGRID) [PMID 30021884]; HSPA13 (IntAct) [PMID 35914814]; IQCF1 (IntAct/BioGRID) [PMID 28514442]; ITGA5 (HPRD) [PMID 8537347]; ITGB1 (HPRD) [PMID 8537347]; KAZN (IntAct/BioGRID) [PMID 32203420, 33961781]; MEN1 (BioGRID) [PMID 35850772]; MGA (BioGRID) [PMID 32203420]; NPM1 (BioGRID) [PMID 23402259]; PARP1 (BioGRID) [PMID 34079125]; PFN1 (BioGRID) [PMID 34079125]; PLK1 (IntAct/BioGRID) [PMID 25659891, 28514442, 33961781]; PTK2B (HPRD) [PMID 10713673]; PTPN18 (HPRD) [PMID 12554790]; PTPRU (IntAct/BioGRID) [PMID 27880917].
ARHGAP5 interacts with PXN (BioGRID) [PMID 10092539]; RAC1 (BioGRID) [PMID 31871319]; RAC3 (BioGRID) [PMID 31871319]; RAF1 (BioGRID) [PMID 36244648]; RARA (BioGRID) [PMID 23402259]; RASA1 (BIND/HPRD) [PMID 8344248, 8537347]; RETREG3 (BioGRID) [PMID 33961781]; RHOA (BioGRID/HPRD) [PMID 9407060, 12842009, 31871319, 32203420]; RHOB (BioGRID) [PMID 31871319, 34079125]; RHOC (BioGRID) [PMID 31871319]; RHOD (BioGRID) [PMID 31871319]; RHOF (BioGRID) [PMID 31871319]; RHOG (BioGRID) [PMID 31871319]; RHOJ (BioGRID) [PMID 31871319]; RHOQ (BioGRID) [PMID 31871319]; RND1 (BioGRID) [PMID 12842009, 31871319]; RND2 (BioGRID) [PMID 12842009, 31871319]; RND3 (BIND/IntAct/BioGRID/HPRD) [PMID 12842009, 23622247, 31871319]; RNF123 (BioGRID) [PMID 29676528]; SMURF1 (BioGRID) [PMID 23184937]; SMURF2 (BIND/IntAct/BioGRID/HPRD) [PMID 15231748, 28514442, 33961781]; TNIP1 (BioGRID) [PMID 36898370]; TP53 (BioGRID) [PMID 32807901]; TRIM67 (BioGRID) [PMID 36215168]; UNK (BioGRID) [PMID 25737280].
ARHGAP5 interacts with VASP (BioGRID) [PMID 34079125]; XRCC6 (BioGRID) [PMID 22939629]; ZRANB1 (BioGRID) [PMID 35944360]; ZYX (BioGRID) [PMID 32203420].